Relations of Homo sapiens MFAP2 in MSigDB transcription factor motif sets, through Pathway Commons

MFAP2 has its expression controlled by ETS2; LEF1; MAZ; MYOD1; TCF3.